actin cortical patch organization
Bos taurus, Gene Ontology annotations

A process that is carried out at the cellular level and results in the assembly, arrangement of constituent parts, or disassembly of an actin cortical patch, a discrete actin-containing structure found at the plasma membrane in cells, at sites of endocytosis.

Identifier: GO:0044396
Synonyms: actin cortical patch organisation
Parent terms: is a cellular component organization; part of cortical actin cytoskeleton organization
Aspect: biological process
Evidence codes: IBA biological aspect of ancestor; IEA electronic annotation

Genes annotated directly (3):
- ARPC2 (actin related protein 2/3 complex subunit 2): involved in, IBA
- ACTR3 (actin related protein 3): involved in, IBA
- ACTR3B (actin related protein 3B): involved in, IEA
